Organism: Gallus gallus
Source: Gene Ontology annotations
Aspect: cellular component
Evidence codes: IBA biological aspect of ancestor; IEA electronic annotation

Genes annotated directly (3):
- ASPA (aspartoacylase): is active in, IEA
- CALM1 (calmodulin 1): is active in, IBA | located in, IEA
- ERMN (ermin): is active in, IBA | located in, IEA

Genes annotated directly: located in, IEA (10):
BCL2 CA13 CNP CNTN2 ERBB2 FABP9 GJC2 MBP SIRT2 TSPAN2

Genes annotated directly: is active in, IBA (4):
- CALM2 (calmodulin 2)
- CALML3 (calmodulin like 3)
- PLP1 (proteolipid protein 1)
- HSP90AA1 (heat shock protein 90 alpha family class A member 1)

Further genes annotated to more specific terms (12):
A0A8V0YVX2 CLDN19 DLG1 EXOC4 ITGB1 JAM3 MARVELD2 MPDZ MPP5 PRKCI PRKCZ SCRIB

GO term: myelin sheath
An electrically insulating fatty layer that surrounds the axons of many neurons. It is an outgrowth of glial cells: Schwann cells supply the myelin for peripheral neurons while oligodendrocytes supply it to those of the central nervous system.
Identifier: GO:0043209
Parent terms: is a cellular anatomical structure
Child terms with annotated genes: myelin sheath abaxonal region (5); myelin sheath adaxonal region (1); compact myelin (9); lateral loop (2)
